# MP_ABNORMAL_ATRIUM_MYOCARDIUM_MORPHOLOGY

Organism: Mus musculus
Source: MSigDB 2026.2.Mm, Mammalian Phenotype Ontology

any structural anomaly of the atrial part of middle layer of the heart, comprised of involuntary muscle

Members (16):
B9d2, Pabir1, Morc2a, Erbb2, Cert1, Setd5, Adamtsl2, 4933434E20Rik, Pikfyve, Sh3pxd2a, Shh, Cav3, Atp11a, Brd2, Ntf3, Dmd

Exact source: MP:0010493
